SOX3 (SRY-box transcription factor 3)
Homo sapiens, ChEA3 tissue library, fibroblast

Content: genes co-expressed with the factor in samples of this tissue

Co-expressed genes (300):
HES3, TMEM196, GAB4, SRY, RAB19, RP11-472F14.4, HNRNPA1P12, NPM1P14, SETP5, RFPL4AP6, RLN1, STOML3, RP11-701H24.9, RP11-540D14.8, CHRNA6, MTCO1P55, RP11-788A1.1, ADGRF3, NAP1L1P2, BANK1, SMPDL3B, GRB7, MSX2P1, RP11-462H3.2, ALG1L1P,
PABPC1L2B, RP11-240B13.2, HNRNPLP2, FGF21, FAM220CP, H2BC6, RP11-618P17.4, ZNF280A, TRAV22, RP11-15H20.2, HTR2C, HNRNPA1P73, C19orf48P, PCDHA12, RP11-495P10.4, MTND4LP3, RP5-1106H14.1, TPTE2P2, PRSS44P, NANOG, LRFN2, DUSP29, LCK, HSPA8P17, RPL17,
RP11-2G1.2, ZMYM2, MEMO1P4, KCNC3, C12orf57, FHIP1A, EZHIP, RP11-39H3.1, SCRT2, FGF4, PRMT3, SNHG32, ADGRV1, PMS2P2, RPL23A, KRTAP22-2, H2BC7, RP11-639F1.3, LRRTM4, HTR3A, PROKR2, PROKR1, AC027612.4, H2AC25, UGT3A2,
HAS3, KRTCAP3, UST, CNMD, VCY, VCY1B, FAM201B, TMEM45B, PCDHA11, IGSF9B, PROM1, GDAP1L1, H2BC12L, PHF21B, GAPDHP56, CAMKV, MYCN, ZNF75A, CTC-327F10.1, RP5-875O13.7, USP43, ZBTB32, FRG2MP, SLC7A3, GLDC,
IRF3, NMU, PRKCG, KCNG3, RP11-419C19.3, CTC-518B2.8, GRID2, MFSD6L, CRYGEP, SORL1, CLCN1, GALNT8, SNURF, RPS12P15, PTPRZ1, AC134915.1, BEND4, UBE2V1P4, KDR, FOXD3, RP11-424E7.6, FTLP12, KB-1592A4.16, RBMX, EEF1A1P6,
H1-6, ADD2, SCAND3, GCNT2, GNL3, FGFR4, PRR23B, RP11-547M24.1, MRPS18AP1, SALL2, FREM2, VASH2, USP44, RP11-353N4.5, GRID2IP, SCUBE2, HIGD1AP6, LRRN1, RP11-5N11.1, SMIM24, EIF4A2, TENT5D, IGF2BP1, GLT1D1, ATP1A3,
VRTN, YBX2P1, VANGL2, CCNB1IP1, CELSR3, NALF2, AIF1L, PREX2, CSAG2, CBLC, SALL4, IQGAP2, CXorf65, F11R, PTPRD, NOP56, GABRB3, OR1R1, SFXN5, CHST8, KRT8P35, AC096664.2, CXADR, PIH1D1, P2RY1,
COBL, TEX15, NKAIN1, DENND1C, RP11-255H23.2, WNK2, JPH1, RPL21P12, CSKMT, AKAIN1, TTC9, CTD-2542C24.3, GPRC6A, HCN4, VWDE, PCDH1, PHB2, RPL7P9, SALL3, RP11-185O21.1, EPHX3, RP11-112L18.1, NELL2, NSUN7, AVPR1B,
DPRX, CDCA4P3, CECR2, SYT6, TRIM71, MBTD1, CRYBG2, DGKK, FRAS1, SEPHS1, RCC2, LIN28B, NDUFS7, FGFBP3, CLDN6, C1QTNF8, SINHCAF, GRIK5, ZDHHC22, RBM47, EPHA1, PLCH1, MOS, AASS, JARID2,
TUBB2B, ESRP1, KBTBD13, PTPN6, B3GALT5, MAL2, CCDC88C, FGFR2, H2BC8, RAB3IP, TC2N, LARGE2, FOXJ1, HSPD1P21, HES7, TMEM151B, TENT5B, PFAS, PLEKHG4B, KIF21B, RPL39L, SLC7A8, ZNF254, PRSS8, UNC13A,
SYT4, EIF4EBP2P3, CCAR1, SLCO1A2, KDF1, CRIPTO, CATSPER4, STRBP, CBX2, HSD11B2, RP11-433A19.2, CALB1, GINS1, PRKCQ, RPL23AP40, HTR7, KCNQ2, TDRP, PDZD4, LTA4H, DSCC1, RESF1, RBPMS2, OR2X1P, MAP7,
GPRIN2, CDH1, USP28, NLGN4X, DRD3, RPL17P12, RPS29, EPCAM, IL17RD, GDPD2, H2AC17, DCAF12L1, TBL1Y, POU5F1P2, ARID3B, SPATA16, CACNA2D2, AC005477.1, FERRY3, PHC1, FIGLA, LINGO1, NECTIN1, EDDM3A, TMEM107
